circulatory system development
Xenopus laevis, Gene Ontology annotations

The process whose specific outcome is the progression of the circulatory system over time, from its formation to the mature structure. The circulatory system is the organ system that passes nutrients (such as amino acids and electrolytes), gases, hormones, blood cells, etc. to and from cells in the body to help fight diseases and help stabilize body temperature and pH to maintain homeostasis.

Identifier: GO:0072359
Parent terms: is a system development; is a animal gross anatomical part developmental process
Child terms with annotated genes: vasculature development (37); heart development (57)
Aspect: biological process
Evidence codes: IEA electronic annotation; IMP mutant phenotype; ISS sequence or structural similarity

Genes annotated directly (2):
- nxn.S (nucleoredoxin S homeolog): acts upstream of or within, ISS
- rdd3.L (riddle 3 L homeolog): acts upstream of or within, IMP PMID:18693808

Genes annotated directly: acts upstream of or within, IEA (5):
slc2a10.S, aplnr.L, wt1.S, aplnr.S, hspg2.L

Further genes annotated to more specific terms (84):
- ackr3.L (atypical chemokine receptor 3 L homeolog)
- ackr3.S (atypical chemokine receptor 3 S homeolog)
- adprhl1.L (ADP-ribosylhydrolase like 1 L homeolog)
- adprhl1.S (ADP-ribosylhydrolase like 1 S homeolog)
- angpt1.L (angiopoietin 1 L homeolog)
- angpt1.S (angiopoietin 1 S homeolog)
- birc5.L (baculoviral IAP repeat containing 5 L homeolog)
- bmpr2.S (bone morphogenetic protein receptor type II S homeolog)
- c1galt1.L (core 1 synthase, glycoprotein-N-acetylgalactosamine 3-beta-galactosyltransferase 1 L homeolog)
- c1galt1.S (core 1 synthase, glycoprotein-N-acetylgalactosamine 3-beta-galactosyltransferase 1 S homeolog)
- cer1.S (cerberus 1, DAN family BMP antagonist S homeolog)
- ctnnb1.L (catenin beta 1 L homeolog)
- daw1.S (dynein assembly factor with WDR repeat domains 1 S homeolog)
- dchs1.S (dachsous cadherin-related 1 S homeolog)
- dzip1l.S (DAZ interacting zinc finger protein 1-like S homeolog)
- e2f7.L (E2F transcription factor 7 L homeolog)
- e2f7.S (E2F transcription factor 7 S homeolog)
- e2f8.L (E2F transcription factor 8 L homeolog)
- efnb2.L (ephrin B2 L homeolog)
- efnb2.S (ephrin B2 S homeolog)
- fat4.L (FAT atypical cadherin 4 L homeolog)
- fat4.S (FAT atypical cadherin 4 S homeolog)
- fbxw7.L (F-box and WD repeat domain containing 7 L homeolog)
- fbxw7.S (F-box and WD repeat domain containing 7 S homeolog)
- fgf9.S (fibroblast growth factor 9 S homeolog)
- fkbp1a.L (FKBP prolyl isomerase 1A L homeolog)
- flrt3.S (fibronectin leucine rich transmembrane protein 3 S homeolog)
- foxn4.S (forkhead box N4 S homeolog)
- fzd4.S (frizzled class receptor 4 S homeolog)
- gata4.S (GATA binding protein 4 S homeolog)
- gata6.L (GATA binding protein 6 L homeolog)
- gja1.L (gap junction protein alpha 1 L homeolog)
- gja1.S (gap junction protein alpha 1 S homeolog)
- has2.S (hyaluronan synthase 2 S homeolog)
- hhex.L (hematopoietically expressed homeobox L homeolog)
- hspb7.L (heat shock protein family B (small) member 7 L homeolog)
- htr2b.L (5-hydroxytryptamine (serotonin) receptor 2B, G protein-coupled L homeolog)
- ift122.L (intraflagellar transport 122 L homeolog)
- irx4.L (iroquois homeobox 4 L homeolog)
- irx4.S (iroquois homeobox 4 S homeolog)
- jmjd6.L (jumonji domain containing 6 L homeolog)
- jmjd6.S (jumonji domain containing 6 S homeolog)
- kcp.L (kielin/chordin-like protein L homeolog)
- kmt2d.L (lysine methyltransferase 2D L homeolog)
- loxl2.L (lysyl oxidase like 2 L homeolog)
- mmp21.L (matrix metallopeptidase 21 L homeolog)
- myocd.L (myocardin L homeolog)
- myocd.S (myocardin S homeolog)
- nipbl.L (NIPBL, cohesin loading factor L homeolog)
- nipbl.S (NIPBL, cohesin loading factor S homeolog)
- nodal1.L (nodal homolog 1 L homeolog)
- notch1.S (notch 1 receptor S homeolog)
- notch3.L (notch 3 L homeolog)
- npr1.L (natriuretic peptide receptor 1 L homeolog)
- npr2.L (natriuretic peptide receptor 2 L homeolog)
- nrg1.L (neuregulin 1 L homeolog)
- nrp1.L (neuropilin 1 L homeolog)
- nrp2.L (neuropilin 2 L homeolog)
- nrp2.S (neuropilin 2 S homeolog)
- olfm1.S (olfactomedin 1 S homeolog)
- prmt1.L (protein arginine methyltransferase 1 L homeolog)
- prmt1.S (protein arginine methyltransferase 1 S homeolog)
- prox1.L (prospero homeobox 1 L homeolog)
- sall1.L (spalt-like transcription factor 1 L homeolog)
- sall1.S (spalt-like transcription factor 1 S homeolog)
- sall4.L (spalt-like transcription factor 4 L homeolog)
- setdb2.S (SET domain bifurcated 2 S homeolog)
- sfrp5.L (secreted frizzled-related protein 5 L homeolog)
- sox18.L (SRY-box 18 L homeolog)
- sox18.S (SRY-box 18 S homeolog)
- sox7.L (SRY-box 7 L homeolog)
- srf.L (serum response factor L homeolog)
- srf.S (serum response factor S homeolog)
- stk11.L (serine/threonine kinase 11 L homeolog)
- tbx20.L (T-box 20 L homeolog)
- tcap.L (titin-cap L homeolog)
- tcap.S (titin-cap S homeolog)
- tcf21.L (transcription factor 21 L homeolog)
- tfap2b.L (transcription factor AP-2 beta L homeolog)
- wnt11.S (Wnt family member 11 S homeolog)
- wnt11b.L (wingless-type MMTV integration site family, member 11B L homeolog)
- wnt6.S (Wnt family member 6 S homeolog)
- XB5871033.L (provisional ortholog of core 1 synthase, glycoprotein-N-acetylgalactosamine 3-beta-galactosyltransferase 1 L homeolog)
- XB5871033.S (provisional ortholog of core 1 synthase, glycoprotein-N-acetylgalactosamine 3-beta-galactosyltransferase 1 S homeolog)
